liver primordium
Danio rerio, Alliance of Genome Resources curated wild-type expression

Embryonic primordium that develops into the liver.

Identifier: ZFA:0000124
Synonyms: liver bud
Parent terms: is a anatomical entity; is a embryonic structure; part of liver and biliary system
Aspect: zebrafish anatomy

Genes expressed here (32):
- cp (ceruloplasmin): (Pharyngula:Prim-5, RNA in situ) PMID:19011686
- gata4 (GATA binding protein 4): (Pharyngula:Prim-5, RNA in situ) PMID:18635606; (Pharyngula:Prim-5, RNA in situ) PMID:17507405; 1 more
- slc16a1b (solute carrier family 16 member 1b): (Pharyngula:Prim-5, RNA in situ); (Segmentation:20-25 somites, RNA in situ); 1 more
- prox1a (prospero homeobox 1a): (Segmentation:26+ somites, RNA in situ); (Pharyngula:Prim-5, immunohistochemistry) PMID:22537488; 11 more
- foxa1 (forkhead box A1): (Pharyngula:Prim-5, RNA in situ) PMID:21471154; (Pharyngula:Prim-5, RNA in situ) PMID:27545838
- nav3 (neuron navigator 3): (Pharyngula:Prim-5, RNA in situ) PMID:21471154
- atf5a (activating transcription factor 5a): (Pharyngula:Prim-5, RNA in situ) PMID:32663618
- nr5a2 (nuclear receptor subfamily 5, group A, member 2): (Segmentation:20-25 somites, RNA in situ); (Pharyngula:Prim-5, RNA in situ); 2 more
- sox9b (SRY-box transcription factor 9b): (Pharyngula:Prim-5, RNA in situ) PMID:22537488
- stk38l (serine/threonine kinase 38 like): (Segmentation:26+ somites, RNA in situ); (Segmentation:20-25 somites, RNA in situ); 1 more
- cebpa (CCAAT enhancer binding protein alpha): (Pharyngula:Prim-5, RNA in situ) PMID:26511037
- hhex (hematopoietically expressed homeobox): (Pharyngula:Prim-5, RNA in situ) PMID:27545838; (Pharyngula:Prim-5, RNA in situ) PMID:16799568; 15 more
- gata6 (GATA binding protein 6): (Pharyngula:Prim-5, RNA in situ) PMID:17507405; (Pharyngula:Prim-5, RNA in situ) PMID:18635606
- ywhabb (tyrosine 3-monooxygenase/tryptophan 5-monooxygenase activation protein, beta polypeptide b): (Pharyngula:Prim-5, RNA in situ) PMID:17127101
- isl2a (ISL LIM homeobox 2a): (Pharyngula:Prim-5, RNA in situ); (Segmentation:20-25 somites, RNA in situ); 1 more
- il17rd (interleukin 17 receptor D): (Pharyngula:Prim-5, RNA in situ); (Segmentation:20-25 somites, RNA in situ); 1 more
- rbm15 (RNA binding motif protein 15): (Pharyngula:Prim-5, RNA in situ) PMID:32518161
- tshz2 (teashirt zinc finger homeobox 2): (Pharyngula:Prim-5, RNA in situ) PMID:20108322
- elf3 (E74 like ETS transcription factor 3): (Pharyngula:Prim-5, RNA in situ) PMID:36383615
- foxa3 (forkhead box A3): (Pharyngula:Prim-5, RNA in situ) PMID:18585699; (Pharyngula:Prim-5, RNA in situ) PMID:18367159; 2 more
- fhl1b (four and a half LIM domains 1b): (Pharyngula:Prim-5, RNA in situ) PMID:26845333
- fosab (Fos proto-oncogene, AP-1 transcription factor subunit b): (Pharyngula:Prim-5, RNA in situ) PMID:36077499
- efnb1 (ephrin B1): (Segmentation:20-25 somites, RNA in situ); (Segmentation:26+ somites, RNA in situ); 1 more
- npm1a (nucleophosmin 1a): (Pharyngula:Prim-5, RNA in situ); (Segmentation:26+ somites, RNA in situ); 1 more
- angptl3 (angiopoietin like 3): (Segmentation:20-25 somites, RNA in situ); (Segmentation:26+ somites, RNA in situ); 1 more
- polr3gla (RNA polymerase III subunit GL a): (Pharyngula:Prim-5, RNA in situ); (Segmentation:20-25 somites, RNA in situ); 1 more
- atf5b (activating transcription factor 5b): (Pharyngula:Prim-5, RNA in situ) PMID:32663618
- pdx1 (pancreatic and duodenal homeobox 1): (Pharyngula:Prim-5, RNA in situ) PMID:12618131
- vtnb (vitronectin b): (Segmentation:26+ somites, RNA in situ); (Pharyngula:Prim-5, RNA in situ); 1 more
- pes1 (pescadillo ribosomal biogenesis factor 1): (Pharyngula:Prim-5, RNA in situ) PMID:18687323; (Pharyngula:Prim-5, RNA in situ) PMID:8985183
- myca (MYC proto-oncogene, bHLH transcription factor a): (Pharyngula:Prim-5, RNA in situ) PMID:23484855; (Pharyngula:Prim-5, RNA in situ) PMID:21385764
- gfer (growth factor, augmenter of liver regeneration (ERV1 homolog, S. cerevisiae)): (Pharyngula:Prim-5, RNA in situ) PMID:22292055
